gastroenteritis
Mus musculus, Rat Genome Database disease ontology annotations

A gastrointestinal system infectious disease that involves inflammation of the lining of the stomach and small and large intestines, which is caused by viruses, bacteria, or parasites. Chemicals and drugs also cause gastroenteritis. The symptoms include diarrhea, loss of appetite, nausea, vomiting, cramps, and discomfort in the abdomen.

Identifier: DOID:2326
Synonyms: gastroenteritides; infectious colitis, enteritis and gastroenteritis
Parent terms: is a gastrointestinal system disease; is a Inflammation
Child terms with annotated genes: inflammatory bowel disease (414); mucositis (18); dysentery (6); campylobacteriosis (3); proctitis (1); gastritis (42); eosinophilic gastroenteritis (6); diverticulitis (4); appendicitis (5); Enterocolitis (60); Enteritis (20)
Further genes annotated only to more specific terms: 482
Evidence codes: IEP expression pattern; ISO sequence orthology

Genes annotated directly (4):
- F2rl1 (F2R like trypsin receptor 1): ISO from CTD PMID:12682265
- Lalba (lactalbumin, alpha): ISO PMID:1327323
- Myd88 (myeloid differentiation primary response gene 88): treatment, IEP PMID:31936237
- Tgfa (transforming growth factor alpha): ISO PMID:18956197
